cell cycle arrest
Mus musculus, miEAA, miRPathDB GO Biological process mature

microRNAs (2):
mmu-miR-33-5p, mmu-miR-331-3p
